CTCF (CCCTC-binding factor) (part 11 of 18)
Homo sapiens, GTRD 20.06

Method: at least one ChIP-seq meta-cluster of the factor in the promoter, -1000 to +100 bp from the transcription start site

Bound genes, continued:
ESX1, ESYT1, ESYT2, ESYT3, ETAA1, ETF1, ETFA, ETFB, ETFBKMT, ETFDH, ETFRF1, ETHE1, ETNK1, ETNK1-DT, ETNK2, ETNPPL, ETS1, ETS2, ETV1, ETV2, ETV3, ETV3L, ETV4, ETV5, ETV6,
ETV7, EVA1A, EVA1B, EVA1C, EVA1CP5, EVA1CP6, EVC, EVC2, EVI2A, EVI2B, EVI5, EVI5L, EVL, EVPL, EVPLL, EVX1, EVX1-AS, EVX2, EWSAT1, EWSR1, EWSR1P2, EXD1, EXD2, EXD3, EXO1,
EXO5, EXOC1, EXOC1L, EXOC2, EXOC3, EXOC3L1, EXOC3L2, EXOC3L4, EXOC4, EXOC5, EXOC5P1, EXOC6, EXOC6B, EXOC7, EXOC8, EXOG, EXOSC1, EXOSC10, EXOSC2, EXOSC3, EXOSC4, EXOSC5, EXOSC6, EXOSC7, EXOSC8,
EXOSC8P1, EXOSC9, EXPH5, EXT1, EXT2, EXTL1, EXTL2, EXTL3, EXTL3-AS1, EYA1, EYA2, EYA2-AS1, EYA3, EYA4, EYS, EZH1, EZH2, EZR, EZR-AS1, F10, F10-AS1, F11, F11-AS1, F11R, F12,
F13A1, F13B, F2, F2R, F2RL1, F2RL2, F2RL3, F3, F5, F7, F8, F9, FA2H, FAABTP, FAAH, FAAH2, FAAP100, FAAP20, FAAP24, FABP1, FABP12P1, FABP3, FABP4, FABP5, FABP5P3,
FABP5P5, FABP5P6, FABP6, FABP7, FADD, FADS1, FADS2, FADS3, FADS6, FAF1, FAF2, FAF2P1, FAH, FAHD1, FAHD2A, FAHD2B, FAIM, FAIM2, FALEC, FAM107A, FAM107B, FAM110A, FAM110B, FAM110C, FAM110D,
FAM111A, FAM111A-DT, FAM111B, FAM114A1, FAM114A2, FAM117A, FAM117B, FAM120A, FAM120AOS, FAM120B, FAM120C, FAM124A, FAM131A, FAM131B, FAM131B-AS2, FAM131C, FAM133A, FAM133B, FAM133FP, FAM133GP, FAM135A, FAM135A-AS1, FAM135B, FAM138E, FAM13A,
FAM13B, FAM13C, FAM149A, FAM149B1, FAM149B1P1, FAM149DP, FAM151A, FAM151AP1, FAM151B, FAM151B-DT, FAM153A, FAM153CP, FAM156A, FAM157A, FAM157D, FAM161A, FAM161B, FAM162A, FAM162B, FAM163A, FAM163B, FAM167A, FAM167A-AS1, FAM167B, FAM168A,
FAM168B, FAM169A, FAM169BP, FAM170A, FAM170B-AS1, FAM171A1, FAM171A2, FAM171B, FAM174A, FAM174A-DT, FAM174B, FAM174C, FAM177B, FAM178B, FAM180A, FAM181A, FAM181A-AS1, FAM181B, FAM182A, FAM184A, FAM184B, FAM185A, FAM186A, FAM186B, FAM187A,
FAM193A, FAM193B, FAM194C, FAM197Y6, FAM199X, FAM204A, FAM204CP, FAM209A, FAM20A, FAM20B, FAM20C, FAM215A, FAM216A, FAM217A, FAM217B, FAM218A, FAM219A, FAM219B, FAM21EP, FAM220A, FAM221A, FAM221B, FAM222A, FAM222A-AS1, FAM222B,
FAM225A, FAM225B, FAM227A, FAM227B, FAM228A, FAM228B, FAM229A, FAM229B, FAM230J, FAM234A, FAM234B, FAM237A, FAM237B, FAM239C, FAM240A, FAM240B, FAM240C, FAM241A, FAM241B, FAM242A, FAM247B, FAM24A, FAM24B, FAM25A, FAM25EP,
FAM27C, FAM30A, FAM32A, FAM3A, FAM3B, FAM3C, FAM3D, FAM3D-AS1, FAM41C, FAM43A, FAM43B, FAM47E, FAM47E-STBD1, FAM50A, FAM50B, FAM53A, FAM53B, FAM53B-AS1, FAM66B, FAM66C, FAM76A, FAM76AP1, FAM76B, FAM78A, FAM78B,
FAM81A, FAM81B, FAM86B1, FAM86B2, FAM86B2-DT, FAM86B3P, FAM86C1P, FAM86C2P, FAM86DP, FAM86EP, FAM86FP, FAM86GP, FAM86HP, FAM86JP, FAM86KP, FAM86LP, FAM86MP, FAM87A, FAM87B, FAM88B, FAM89A, FAM89B, FAM8A1, FAM90A1, FAM90A10P,
FAM91A1, FAM99B, FAM9A, FAM9B, FAM9C, FAN1, FANCA, FANCB, FANCD2, FANCD2OS, FANCD2P2, FANCE, FANCG, FANCI, FANCL, FANCM, FANK1, FANK1-AS1, FAP, FAR1, FAR2, FAR2-AS1, FAR2P1, FAR2P2, FAR2P3,
FARP1, FARP1-AS1, FARP2, FARS2, FARS2-AS1, FARS2-AS2, FARSA, FARSA-AS1, FARSB, FAS, FASN, FASTK, FASTKD1, FASTKD2, FASTKD3, FASTKD4, FASTKD5, FAT1, FAT2, FAT3, FAT4, FAU, FAUP3, FAUP4, FAXC,
FAXDC2, FBF1, FBH1, FBL, FBLIM1, FBLL1, FBLN1, FBLN2, FBLN5, FBLN7, FBN1, FBN1-DT, FBN2, FBN3, FBP1, FBP2, FBP2P1, FBRS, FBRSL1, FBXL12, FBXL13, FBXL14, FBXL15, FBXL16, FBXL17,
FBXL18, FBXL19, FBXL19-AS1, FBXL2, FBXL20, FBXL22, FBXL3, FBXL4, FBXL5, FBXL6, FBXL7, FBXL8, FBXL9P, FBXO10, FBXO11, FBXO15, FBXO16, FBXO17, FBXO2, FBXO21, FBXO22, FBXO24, FBXO25, FBXO27, FBXO28,
FBXO3, FBXO30, FBXO31, FBXO32, FBXO33, FBXO34, FBXO34-AS1, FBXO36, FBXO38, FBXO39, FBXO4, FBXO40, FBXO41, FBXO42, FBXO43, FBXO44, FBXO45, FBXO46, FBXO47, FBXO48, FBXO5, FBXO6, FBXO7, FBXO8, FBXO9,
FBXW10B, FBXW11, FBXW11P1, FBXW12, FBXW2, FBXW4, FBXW4P1, FBXW5, FBXW7, FBXW7-AS1, FBXW8, FBXW9, FCAMR, FCAR, FCER1A, FCER1G, FCER2, FCF1, FCF1P3, FCF1P4, FCF1P5, FCF1P9, FCGR1A, FCGR2A, FCGR3A,
FCGR3B, FCGRT, FCHO1, FCHO2, FCHSD1, FCHSD2, FCMR, FCN1, FCN2, FCN3, FCRL1, FCRL2, FCRL3, FCRL3-AS1, FCRL4, FCRL4P1, FCRL5, FCRL6, FCRLA, FCRLB, FCSK, FDCSP, FDFT1, FDPS, FDPSP6,
FDPSP9, FDX1, FDX2, FDXACB1, FDXR, FECH, FEM1A, FEM1AP3, FEM1B, FEM1C, FEN1, FENDRR, FER, FER1L4, FER1L5, FER1L6, FER1L6-AS1, FERD3L, FERMT1, FERMT2, FERMT3, FERP1, FERRY3, FES, FETUB,
FEV, FEZ2, FEZF1, FEZF1-AS1, FEZF2, FFAR1, FFAR2, FFAR3, FFAR4, FGB, FGD1, FGD2, FGD3, FGD4, FGD5, FGD5-AS1, FGD5P1, FGD6, FGF1, FGF10, FGF10-AS1, FGF11, FGF12, FGF12-AS1, FGF12-AS2,
FGF13, FGF13-AS1, FGF14, FGF14-AS2, FGF14-IT1, FGF17, FGF18, FGF19, FGF2, FGF20, FGF22, FGF23, FGF3, FGF4, FGF5, FGF6, FGF7, FGF8, FGF9, FGFBP1, FGFBP2, FGFBP3, FGFBP3-AS1, FGFR1, FGFR1OP2,
FGFR2, FGFR3, FGFR3P2, FGFR3P3, FGFR3P4, FGFR3P6, FGFR4, FGFRL1, FGG, FGGY, FGL1, FGL2, FGR, FH, FHAD1, FHAD1-AS1, FHDC1, FHIP1A, FHIP1A-DT, FHIP1B, FHIP2A, FHIP2B, FHIT, FHL1, FHL1P1,
FHL2, FHL3, FHOD1, FHOD3, FHP1, FIBCD1, FIBIN, FIBP, FICD, FIG4, FIGLA, FIGN, FIGNL1, FIGNL2, FIGNL2-DT, FILIP1, FILIP1L, FILNC1, FIMP1, FIP1L1, FIRRE, FIRRM, FIS1, FITM1, FITM2,
FIZ1, FJX1, FKBP10, FKBP11, FKBP14, FKBP15, FKBP1A, FKBP1B, FKBP1C, FKBP2, FKBP3, FKBP4, FKBP4P6, FKBP5, FKBP6, FKBP6P2, FKBP7, FKBP8, FKBP9, FKBP9P1, FKBPL, FKRP, FKTN, FKTN-AS1, FLACC1,
FLAD1, FLCN, FLG, FLG-AS1, FLI1, FLII, FLJ12825, FLJ13224, FLJ16779, FLJ20712, FLJ30679, FLJ33534, FLJ36000, FLJ38576, FLJ40194, FLJ40288, FLJ42393, FLJ46284, FLNA, FLNB, FLNB-AS1, FLNC, FLNC-AS1, FLOT1, FLOT2,
FLRT1, FLRT2, FLRT2-AS1, FLRT3, FLT1, FLT1P1, FLT3, FLT3LG, FLT4, FLVCR1, FLVCR1-DT, FLVCR2, FLVCR2-AS1, FLYWCH1, FLYWCH1-AS1, FLYWCH1P1, FLYWCH2, FMC1, FMC1-LUC7L2, FMN1, FMN2, FMN2P1, FMNL1, FMNL1-AS1, FMNL2,
FMNL3, FMO1, FMO2, FMO3, FMO4, FMO5, FMO6P, FMO9P, FMOD, FMR1, FMR1-AS1, FN1, FN3K, FN3KRP, FNBP1, FNBP1L, FNBP4, FNDC1, FNDC1-AS1, FNDC10, FNDC11, FNDC3A, FNDC3B, FNDC4, FNDC5,
FNDC7, FNDC8, FNDC9, FNIP1, FNIP2, FNTA, FNTB, FO393415.3, FO393419.2, FO680682.1, FO704657.1, FOCAD, FOCAD-AS1, FOLH1, FOLH1B, FOLR1, FOLR2, FOLR3, FOLR3P1, FOS, FOSB, FOSL1, FOSL2, FOSL2-AS1, FOXA1,
FOXA2, FOXA3, FOXB1, FOXB2, FOXC1, FOXC2, FOXD1, FOXD2, FOXD2-AS1, FOXD3, FOXD3-AS1, FOXD4L4, FOXD4L5, FOXE1, FOXE3, FOXF1, FOXF2, FOXF2-DT, FOXG1, FOXH1, FOXI1, FOXI2, FOXI3, FOXJ1, FOXJ2,
FOXJ3, FOXK1, FOXK2, FOXL1, FOXL2, FOXL2NB, FOXM1, FOXN1, FOXN2, FOXN3, FOXN3-AS1, FOXN3-AS2, FOXN3P1, FOXN4, FOXO1, FOXO1B, FOXO3, FOXO4, FOXO6-AS1, FOXP1, FOXP2, FOXP3, FOXP4, FOXP4-AS1, FOXQ1,
FOXR1, FOXR2, FOXRED1, FOXRED2, FOXS1, FP325330.2, FP325330.3, FP325332.1, FP565171.1, FPGS, FPGT, FPGT-TNNI3K, FPR1, FPR2, FRA10AC1, FRAS1, FRAT1, FRAT2, FREM1, FREM2, FREM3, FREY1, FRG1, FRG1-DT, FRG1BP,
FRG1CP, FRG1FP, FRG1HP, FRG1JP, FRG2C, FRG2GP, FRG2IP, FRG2KP, FRK, FRMD1, FRMD3, FRMD3-AS1, FRMD4A, FRMD4B, FRMD5, FRMD6, FRMD6-AS1, FRMD7, FRMD8, FRMPD1, FRMPD2, FRMPD3, FRMPD4, FRRS1, FRRS1L,
FRS2, FRS3, FRY, FRYL, FRZB, FSAF1, FSBP, FSCB, FSCN1, FSCN2, FSCN3, FSD1, FSD1L, FSD2, FSHB, FSHR, FSIP1, FSIP2, FST, FSTL1, FSTL3, FSTL4, FSTL5, FTCD, FTCD-AS1,
FTCDNL1, FTH1, FTH1P10, FTH1P2, FTH1P22, FTH1P25, FTH1P6, FTH1P9, FTHL18P, FTL, FTLP10, FTLP18, FTLP19, FTLP20, FTLP9, FTMT, FTO, FTSJ1, FTSJ3, FTX, FUBP1, FUBP3, FUCA1, FUCA2, FUNDC1,
FUNDC2, FUOM, FURIN, FUS, FUT1, FUT2, FUT3, FUT4, FUT5, FUT6, FUT7, FUT8, FUT9, FUZ, FXN, FXR1, FXR2, FXYD1, FXYD2, FXYD3, FXYD4, FXYD5, FXYD6, FXYD6-AS1, FXYD6-FXYD2,
FXYD6P3, FXYD7, FYB1, FYB2, FYCO1, FYN, FYRD1, FYTTD1, FZD1, FZD10, FZD10-AS1, FZD2, FZD3, FZD4, FZD4-DT, FZD5, FZD6, FZD7, FZD8, FZD9, FZR1, G0S2, G2E3, G2E3-AS1, G3BP1,
G3BP1P1, G3BP2, G6PC1, G6PC3, G6PD, GAA, GAB1, GAB2, GAB3, GAB4, GABARAP, GABARAPL1, GABARAPL2, GABARAPL3, GABBR1, GABBR2, GABPA, GABPB1, GABPB2, GABRA1, GABRA2, GABRA3, GABRA4, GABRA5, GABRA6,
GABRA6-AS1, GABRB1, GABRB2, GABRB3, GABRD, GABRE, GABRG1, GABRG2, GABRG3, GABRG3-AS1, GABRP, GABRQ, GABRR1, GABRR2, GACAT1, GACAT2, GACAT3, GAD1, GAD2, GADD45A, GADD45B, GADD45G, GADD45GIP1, GADL1, GAGE13,
GAK, GAL, GAL3ST1, GAL3ST2, GAL3ST3, GAL3ST4, GALC, GALE, GALK1, GALK2, GALM, GALNS, GALNT1, GALNT10, GALNT11, GALNT12, GALNT13, GALNT14, GALNT15, GALNT16, GALNT17, GALNT18, GALNT18-AS1, GALNT2, GALNT3,
GALNT4, GALNT5, GALNT6, GALNT7, GALNT7-DT, GALNT8, GALNT9, GALNTL5, GALNTL6, GALP, GALR1, GALR2, GALR3, GALT, GAMT, GAN, GANAB, GANC, GAP43, GAPDH, GAPDHP15, GAPDHP16, GAPDHP34, GAPDHP36, GAPDHP46,
GAPDHP49, GAPDHP50, GAPDHP51, GAPDHP56, GAPDHP57, GAPDHP58, GAPDHP74, GAPDHP77, GAPDHS, GAPT, GAPVD1, GAR1, GAR1-DT, GAREM1, GAREM2, GARIN1A, GARIN1B, GARIN2, GARIN3, GARIN3P1, GARIN4, GARIN5A, GARIN5B, GARIN6, GARNL3,
GARRE1, GARS1, GARS1P1, GART, GAS1, GAS1RR, GAS2, GAS2L1, GAS2L1P2, GAS2L2, GAS2L3, GAS5, GAS6, GAS6-DT, GAS7, GASK1A, GASK1B, GASK1B-AS1, GAST, GATA1, GATA2, GATA3, GATA3-AS1, GATA4, GATA5,
GATA6, GATA6-AS1, GATAD1, GATAD2A, GATAD2B, GATB, GATC, GATD1, GATD1-DT, GATM, GAU1, GBA1, GBA1LP, GBA2, GBA3, GBE1, GBF1, GBGT1, GBP1, GBP1P1, GBP2, GBP3, GBP4, GBP5, GBP7,
GBX1, GBX2, GBX2-AS1, GC, GCA, GCAT, GCATP1, GCAWKR, GCC1, GCC2, GCC2-AS1, GCDH, GCFC2, GCG, GCGR, GCH1, GCHFR, GCK, GCKR, GCLC, GCLC-AS1, GCLM, GCM1, GCM2, GCN1,
GCNA, GCNAP1, GCNT1, GCNT1P3, GCNT2, GCNT2P1, GCNT3, GCNT7, GCOM1, GCSAM, GCSAML, GCSH, GCSHP2, GCSHP5, GCSIR, GDA, GDAP1, GDAP1L1, GDAP2, GDE1, GDF1, GDF10, GDF11, GDF15, GDF2,
GDF3, GDF5, GDF6, GDF7, GDF9, GDI1, GDI2, GDI2P2, GDNF, GDPD1, GDPD2, GDPD3, GDPD4, GDPD5, GDPGP1, GEM, GEMIN2, GEMIN4, GEMIN5, GEMIN6, GEMIN7, GEMIN8, GEMIN8P3, GEN1, GET1,
GET3, GET4, GFAP, GFER, GFI1, GFI1B, GFM1, GFM2, GFOD1, GFOD2, GFOD3P, GFPT1, GFPT2, GFRA1, GFRA2, GFRA3, GFRA4, GFRAL, GFUS, GFY, GGA1, GGA2, GGA3, GGACT, GGCT,
GGCTP1, GGCX, GGH, GGN, GGNBP2, GGPS1, GGT1, GGT5, GGT6, GGT7, GGTA1, GGTA2P, GGTLC2, GH1, GH2, GHDC, GHET1, GHITM, GHR, GHRHR, GHRL, GHRLOS, GHSR, GID4, GID8,
GIGYF1, GIGYF2, GIHCG, GIMAP1, GIMAP1-GIMAP5, GIMAP2, GIMAP3P, GIMAP4, GIMAP5, GIMAP6, GIMAP7, GIMAP8, GIMD1, GIN1, GINM1, GINS1, GINS2, GINS3, GINS4, GIP, GIPC1, GIPC2, GIPC3, GIPR, GIRGL,
GIT1, GIT2, GJA1, GJA10, GJA3, GJA4, GJA5, GJA9, GJB1, GJB2, GJB3, GJB4, GJB5, GJB6, GJB7, GJC1, GJC2, GJC3, GJD2, GJD2-DT, GJD3, GJD4, GJD4-AS1, GJE1, GK,
GK2, GK3, GK5, GKAP1, GKN2, GLA, GLB1, GLB1L, GLB1L2, GLB1L3, GLCCI1, GLCE, GLDC, GLDN, GLE1, GLG1, GLI1, GLI2, GLI3, GLI4, GLIDR, GLIPR1, GLIPR1L1, GLIPR1L2, GLIPR2,
GLIS1, GLIS2, GLIS2-AS1, GLIS3, GLMN, GLMP, GLO1, GLOD4, GLOD5, GLP1R, GLP2R, GLRA1, GLRA2, GLRA3, GLRB, GLRX, GLRX2, GLRX3, GLRX5, GLRX5P3, GLS, GLS2, GLT1D1, GLT6D1, GLT8D1,
GLT8D2, GLTC1, GLTP, GLTPD2, GLUD1, GLUD1P2, GLUD1P3, GLUD2, GLUL, GLULP1, GLULP4, GLULP6, GLYAT, GLYATL1, GLYATL1-AS1, GLYATL1P1, GLYATL1P2, GLYATL2, GLYCAM1, GLYCTK, GLYR1, GM2A, GM2AP2, GMCL1, GMCL2,
GMDS, GMDS-DT, GMEB1, GMEB2, GMFB, GMFG, GMIP, GML, GMNC, GMNN, GMPPA, GMPPB, GMPR, GMPR2, GMPS, GMPSP1, GNA11, GNA12, GNA13, GNA14, GNA14-AS1, GNA15, GNA15-DT, GNAI1, GNAI2,
GNAI2P2, GNAI3, GNAL, GNAO1, GNAO1-DT, GNAQ, GNAS, GNAS-AS1, GNAT1, GNAT2, GNAT3, GNAZ, GNB1, GNB1-DT, GNB1L, GNB2, GNB3, GNB4, GNB5, GNE, GNG10, GNG11, GNG12, GNG12-AS1, GNG13,
GNG2, GNG3, GNG4, GNG5, GNG5B, GNG7, GNG8, GNGT1, GNGT2, GNL1, GNL2, GNL2P1, GNL3, GNL3L, GNLY, GNMT, GNPAT, GNPDA1, GNPDA2, GNPNAT1, GNPTAB, GNPTG, GNRH1, GNRH2, GNRHR,
GNRHR2, GNRHR2P1, GNS, GOLGA1, GOLGA2, GOLGA2P10, GOLGA2P11, GOLGA2P5, GOLGA2P9, GOLGA3, GOLGA4, GOLGA4-AS1, GOLGA5, GOLGA6A, GOLGA6L17P, GOLGA6L2, GOLGA6L4, GOLGA7, GOLGA7B, GOLGA7B-DT, GOLGA8A, GOLGA8B, GOLGB1, GOLIM4, GOLM1,
GOLM2, GOLPH3, GOLPH3L, GOLT1A, GOLT1B, GON4L, GON7, GOPC, GORAB, GORAB-AS1, GORASP1, GORASP2, GOSR1, GOSR2, GOT1, GOT1-DT, GOT1L1, GOT2, GOT2P3, GOT2P7, GP1BA, GP1BB, GP2, GP5, GP6,
GP9, GPA33, GPAA1, GPAA1P2, GPALPP1, GPAM, GPANK1, GPAT3, GPAT4, GPATCH11, GPATCH2, GPATCH2L, GPATCH3, GPATCH4, GPATCH8, GPBAR1, GPBP1, GPBP1L1, GPC1, GPC1-AS1, GPC2, GPC3, GPC4, GPC5, GPC5-AS1,
GPC6, GPC6-AS1, GPCPD1, GPD1, GPD1L, GPD2, GPER1, GPHA2, GPHB5, GPHN, GPHRA, GPHRB, GPI, GPIHBP1, GPKOW, GPLD1, GPM6A, GPM6A-AS1, GPM6B, GPN1, GPN2, GPN3, GPNMB, GPR101, GPR107,
GPR108, GPR12, GPR132, GPR135, GPR137, GPR137B, GPR137C, GPR139, GPR141, GPR141BP, GPR142, GPR143, GPR146, GPR148, GPR149, GPR151, GPR152, GPR153, GPR155, GPR156, GPR157, GPR158, GPR158-AS1, GPR15LG, GPR160,
GPR161, GPR162, GPR166P, GPR17, GPR171, GPR173, GPR176, GPR176-DT, GPR179, GPR18, GPR180, GPR183, GPR19, GPR199P, GPR20, GPR21, GPR22, GPR25, GPR26, GPR27, GPR3, GPR32, GPR34, GPR35, GPR37,
GPR37L1, GPR39, GPR4, GPR42, GPR52, GPR55, GPR6, GPR61, GPR62, GPR63, GPR65, GPR68, GPR75, GPR75-ASB3, GPR78, GPR79P, GPR83, GPR84, GPR85, GPR87, GPR88, GPR89P, GPRACR, GPRASP1, GPRASP2,
GPRASP3, GPRC5A, GPRC5B, GPRC5C, GPRC5D, GPRC5D-AS1, GPRC6A, GPRIN1, GPRIN2, GPRIN3, GPS1, GPS2, GPS2P1, GPS2P2, GPSM1, GPSM2, GPSM3, GPT, GPT2, GPX1, GPX2, GPX3, GPX4, GPX5, GPX7,
GPX8, GRAMD1A, GRAMD1B, GRAMD1C, GRAMD2A, GRAMD2B, GRAMD4, GRAMD4P3, GRAMD4P8, GRAP2, GRASLND, GRB10, GRB14, GRB2, GRB7, GREB1, GREB1L, GREB1L-DT, GREM1, GREM1-AS1, GREM2, GREP1, GRHL1, GRHL2, GRHL2-DT,
GRHL3, GRHPR, GRIA1, GRIA2, GRIA3, GRIA4, GRID1, GRID1-AS2, GRID2, GRID2IP, GRIFIN, GRIK1, GRIK1-AS3, GRIK2, GRIK3, GRIK4, GRIK5, GRIN1, GRIN2A, GRIN2B, GRIN2C, GRIN2D, GRIN3A, GRIN3B, GRINA,
GRIP1, GRIP2, GRIPAP1, GRK1, GRK2, GRK3, GRK3-AS1, GRK4, GRK5, GRK5-AS1, GRK6, GRM1, GRM2, GRM3, GRM4, GRM5, GRM5-AS1, GRM5P1, GRM6, GRM7, GRM7-AS3, GRM8, GRM8-AS1, GRN, GRP,
GRPEL1, GRPEL2, GRPR, GRSF1, GRTP1, GRTP1-AS1, GRWD1, GRXCR1, GRXCR2, GS1-204I12.4, GS1-24F4.2, GS1-279B7.1, GS1-600G8.3, GSAP, GSC, GSDMA, GSDMB, GSDMC, GSDMD, GSDME, GSE1, GSE1-AS1, GSEC, GSG1, GSG1L,
GSG1L2, GSK3A, GSK3B, GSK3B-DT, GSKIP, GSN, GSN-AS1, GSPT1, GSPT2, GSR, GSS, GSTA1, GSTA2, GSTA3, GSTA4, GSTA5, GSTA6P, GSTCD, GSTK1, GSTM1, GSTM2, GSTM3, GSTM3P1, GSTM4, GSTM5,
GSTO1, GSTO2, GSTP1, GSTT4, GSTZ1, GSX1, GSX2, GTF2A1, GTF2A1-AS1, GTF2A1L, GTF2A2, GTF2B, GTF2E1, GTF2E2, GTF2F1, GTF2F2, GTF2F2P2, GTF2H1, GTF2H2C, GTF2H3, GTF2H4, GTF2H5, GTF2I, GTF2I-AS1, GTF2IP1,
GTF2IP12, GTF2IP15, GTF2IP22, GTF2IP4, GTF2IP5, GTF2IP9, GTF2IRD1, GTF2IRD1P1, GTF2IRD2, GTF2IRD2B, GTF2IRD2P1, GTF3A, GTF3AP2, GTF3C1, GTF3C2, GTF3C2-AS1, GTF3C2-AS2, GTF3C3, GTF3C4, GTF3C5, GTF3C6, GTPBP1, GTPBP2, GTPBP3, GTPBP4,
GTPBP6, GTPBP8, GTSE1, GTSE1-DT, GTSF1, GTSF1L, GUCA1A, GUCA2A, GUCA2B, GUCD1, GUCY1A1, GUCY1A2, GUCY1B1, GUCY1B2, GUCY2C, GUCY2D, GUCY2GP, GUF1, GUK1, GULP1, GUSB, GUSBP1, GUSBP11, GUSBP12, GUSBP2,
GUSBP5, GVINP1, GVINP2, GVQW3, GXYLT1, GXYLT1P5, GXYLT1P6, GXYLT1P7, GXYLT2, GYG1, GYG1P1, GYG2, GYG2P2, GYPA, GYPC, GYS1, GYS2, GZF1, GZMA, GZMB, GZMH, GZMK, GZMM, H1-0, H1-1,
H1-10, H1-2, H1-3, H1-4, H1-5, H1-6, H1-8, H1-9P, H2AC1, H2AC10P, H2AC11, H2AC12, H2AC13, H2AC14, H2AC15, H2AC16, H2AC17, H2AC20, H2AC21, H2AC25, H2AC2P, H2AC4, H2AC6, H2AC7, H2AC8,
H2AC9P, H2ACP1, H2AJ, H2AL3, H2AX, H2AZ1, H2AZ2, H2AZ2-DT, H2AZP5, H2BC1, H2BC10, H2BC11, H2BC12, H2BC13, H2BC14, H2BC15, H2BC16P, H2BC17, H2BC18, H2BC20P, H2BC21, H2BC26, H2BC27P, H2BC2P, H2BC3,
H2BC4, H2BC5, H2BC6, H2BC7, H2BC8, H2BC9, H2BP7, H2BP9, H2BW1, H2BW2, H3-3A, H3-3B, H3-4, H3C1, H3C10, H3C11, H3C12, H3C13, H3C4, H3C5P, H3C6, H3C7, H3C8, H3C9P, H3P1,
H3P11, H3P13, H3P15, H3P17, H3P19, H3P20, H3P21, H3P25, H3P29, H3P3, H3P31, H3P32, H3P33, H3P34, H3P36, H3P41, H3P42, H3P43, H3P7, H3P9, H3Y1, H3Y2, H4C1, H4C11, H4C12,
H4C13, H4C16, H4C2, H4C3, H4C4, H4C5, H4C6, H4C8, H4C9, H4P1, H6PD, HAAO, HABP2, HABP4, HACD1, HACD2, HACD3, HACD4, HACE1, HACL1, HACL2, HADH, HADHA, HADHAP1, HADHB,
HAGH, HAGHL, HAGLR, HAL, HAMP, HAND1, HAND2, HAND2-AS1, HAO1, HAO2, HAO2-IT1, HAP1, HAPLN1, HAPLN2, HAPLN3, HAPLN4, HAPSTR1, HAPSTR2, HAR1B, HARBI1, HARS1, HARS2, HAS1, HAS2, HAS2-AS1,
HAS3, HASPIN, HAT1, HAUS1, HAUS2, HAUS3, HAUS4, HAUS5, HAUS5-DT, HAUS6, HAUS6P1, HAUS7, HAUS8, HAUS8P1, HAVCR1, HAVCR1P2, HAVCR2, HAX1, HBA1, HBAP1, HBB, HBD, HBE1, HBEGF, HBG1,
HBG2, HBM, HBP1, HBQ1, HBS1L, HBZ, HBZP1, HCAR1, HCAR2, HCAR3, HCCAT5, HCCS, HCCS-DT, HCFC1, HCFC1-AS1, HCFC1R1, HCFC2, HCFC2P1, HCG11, HCG15, HCG18, HCG20, HCG22, HCG25, HCG27,
HCG4P8, HCG9, HCK, HCLS1, HCN1, HCN2, HCN3, HCN4, HCP5, HCP5B, HCRT, HCRTR1, HCRTR2, HCST, HDAC1, HDAC10, HDAC11, HDAC11-AS1, HDAC2, HDAC3, HDAC4, HDAC4-AS1, HDAC5, HDAC6, HDAC7,
HDAC8, HDAC9, HDC, HDDC2, HDDC3, HDGF, HDGFL1, HDGFL2, HDGFL3, HDHD2, HDHD3, HDHD5, HDHD5-AS1, HDIP1, HDLBP, HDX, HEATR1, HEATR3, HEATR4, HEATR5A, HEATR5A-DT, HEATR5B, HEATR6, HEBP1, HEBP2,
HECA, HECTD1, HECTD2, HECTD3, HECTD4, HECW1, HECW1-IT1, HECW2, HECW2-AS1, HEG1, HEIH, HELB, HELLS, HELQ, HELT, HELZ, HELZ2, HEMGN, HEMK1, HEMK2, HENMT1, HEPACAM, HEPACAM2, HEPH, HEPHL1,
HEPN1, HERC1, HERC2, HERC2P2, HERC2P3, HERC2P5, HERC2P9, HERC3, HERC4, HERC5, HERC6, HERPUD1, HERPUD2, HERPUD2-AS1, HES1, HES2, HES3, HES4, HES5, HES6, HES7, HESX1, HEXA, HEXA-AS1, HEXB,
HEXD, HEXIM1, HEXIM2, HEXIM2-AS2, HEY1, HEY2, HEY2-AS1, HEYL, HFE, HFM1, HGD, HGF, HGFAC, HGH1, HGS, HGSNAT, HHAT, HHATL, HHATL-AS1, HHEX, HHIP, HHIP-AS1, HHIPL1, HHIPL2, HHLA2,
HIBADH, HIBCH, HIC1, HIC2, HID1, HID1-AS1, HIF1A, HIF1A-AS3, HIF1AN, HIF1AP1, HIF3A, HIGD1A, HIGD1B, HIGD1C, HIGD2A, HIGD2B, HIKESHI, HIKESHIP3, HILPDA, HILPDA-AS1, HINFP, HINT1, HINT2, HINT3, HIP1,
HIP1R, HIPK1, HIPK1-AS1, HIPK2, HIPK3, HIPK4, HIRA, HIRIP3, HISLA, HIST1H3B, HIST1H3C, HIST2H2AA3, HIST2H2AA4, HIVEP1, HIVEP2, HIVEP3, HJURP, HJV, HK1, HK2, HK2-DT, HK3, HKDC1, HLA-A, HLA-B,
HLA-C, HLA-DMA, HLA-DMB, HLA-DOA, HLA-DOB, HLA-DPA1, HLA-DPB1, HLA-DPB2, HLA-DQA1, HLA-DQB1, HLA-DQB2, HLA-DRA, HLA-DRB1, HLA-DRB6, HLA-E, HLA-F, HLA-F-AS1, HLA-G, HLA-H, HLA-J, HLA-K, HLA-L, HLA-V, HLA-Z, HLCS,
HLCS-AS1, HLF, HLFP1, HLMR1, HLTF, HLTF-AS1, HLX, HLX-AS1, HM13, HM13-AS1, HM13-IT1, HMBOX1, HMBS, HMCES, HMCN1, HMCN2, HMG20A, HMG20B, HMGA1, HMGA2, HMGA2-AS1, HMGB1, HMGB1P11, HMGB1P13, HMGB1P17,
HMGB1P23, HMGB1P31, HMGB1P32, HMGB1P34, HMGB1P35, HMGB1P36, HMGB1P39, HMGB1P44, HMGB1P7, HMGB2, HMGB3, HMGB3P14, HMGB3P16, HMGB3P18, HMGB3P22, HMGB3P27, HMGB3P28, HMGB3P29, HMGB3P3, HMGB3P31, HMGB3P4, HMGB4, HMGCL, HMGCLL1, HMGCR,
HMGCS1, HMGCS1P1, HMGCS2, HMGN1, HMGN1P12, HMGN1P13, HMGN1P14, HMGN1P15, HMGN1P16, HMGN1P17, HMGN1P19, HMGN1P23, HMGN1P31, HMGN1P32, HMGN1P33, HMGN1P34, HMGN1P5, HMGN1P6, HMGN1P8, HMGN1P9, HMGN2, HMGN3, HMGN3-AS1, HMGN4, HMGN5,
HMGXB3, HMGXB4, HMHB1, HMMR, HMOX1, HMOX2, HMSD, HMX1, HMX2, HMX3, HNF1A, HNF1A-AS1, HNF1B, HNF4A, HNF4A-AS1, HNF4G, HNMT, HNRNPA0, HNRNPA1, HNRNPA1L2, HNRNPA1P29, HNRNPA1P49, HNRNPA1P57, HNRNPA1P6, HNRNPA1P64,
HNRNPA1P70, HNRNPA2B1, HNRNPA3, HNRNPA3P10, HNRNPA3P14, HNRNPA3P15, HNRNPA3P2, HNRNPA3P7, HNRNPA3P9, HNRNPAB, HNRNPC, HNRNPCP3, HNRNPCP6, HNRNPCP7, HNRNPCP9, HNRNPD, HNRNPDL, HNRNPDLP3, HNRNPF, HNRNPH1, HNRNPH1P1, HNRNPH2, HNRNPH3, HNRNPK, HNRNPKP1,
HNRNPKP2, HNRNPKP3, HNRNPKP4, HNRNPL, HNRNPLL, HNRNPM, HNRNPMP1, HNRNPR, HNRNPRP2, HNRNPU, HNRNPUL1, HNRNPUL2, HNRNPUL2-BSCL2, HOATZ, HOGA1, HOMER1, HOMER2, HOMER3, HOMEZ, HOOK1, HOOK2, HOOK3, HOPX, HORMAD1, HORMAD1P1,
HORMAD2, HORMAD2-AS1, HOTAIR, HOTAIRM1, HOXA-AS3, HOXA1, HOXA10, HOXA10-AS, HOXA10-HOXA9, HOXA11, HOXA11-AS, HOXA13, HOXA2, HOXA3, HOXA4, HOXA5, HOXA6, HOXA7, HOXA9, HOXB-AS1, HOXB-AS3, HOXB-AS4, HOXB13, HOXB2, HOXB3,
HOXB4, HOXB5, HOXB6, HOXB7, HOXB8, HOXB9, HOXC-AS1, HOXC-AS2, HOXC10, HOXC11, HOXC12, HOXC13, HOXC13-AS, HOXC4, HOXC5, HOXC6, HOXC8, HOXC9, HOXD1, HOXD10, HOXD11, HOXD12, HOXD13, HOXD3, HOXD8,
HOXD9, HP, HP1BP3, HPAT5, HPCA, HPCAL1, HPCAL4, HPD, HPDL, HPF1, HPGD, HPGDS, HPN, HPN-AS1, HPR, HPRT1, HPS1, HPS3, HPS4, HPS5, HPS6, HPSE, HPSE2, HPX, HPYR1,
HR, HRAS, HRC, HRCT1, HRG, HRGP1, HRH1, HRH2, HRH3, HRK, HROB, HS1BP3, HS1BP3-IT1, HS2ST1, HS3ST1, HS3ST2, HS3ST3A1, HS3ST3B1, HS3ST4, HS3ST5, HS3ST6, HS6ST1, HS6ST2, HS6ST2-AS1, HS6ST3,
hsa-mir-423, HSBP1, HSBP1L1, HSCB, HSD11B1, HSD11B1-AS1, HSD11B1L, HSD11B2, HSD17B1, HSD17B1-AS1, HSD17B10, HSD17B11, HSD17B12, HSD17B13, HSD17B14, HSD17B2, HSD17B3, HSD17B3-AS1, HSD17B4, HSD17B6, HSD17B7, HSD17B7P2, HSD17B8, HSD3B2, HSD3B7,
HSD52, HSDL1, HSDL2, HSF1, HSF2, HSF2BP, HSF4, HSF5, HSFY1P1, HSH2D, HSP90AA1, HSP90AB1, HSP90AB2P, HSP90AB3P, HSP90AB5P, HSP90B1, HSP90B2P, HSP90B3P, HSPA12A, HSPA12B, HSPA13, HSPA14, HSPA1A, HSPA1B, HSPA1L,
HSPA2, HSPA2-AS1, HSPA4, HSPA4L, HSPA5, HSPA5-DT, HSPA5P1, HSPA6, HSPA7, HSPA8, HSPA8P1, HSPA8P13, HSPA8P15, HSPA8P4, HSPA8P7, HSPA8P8, HSPA9, HSPB1, HSPB2, HSPB2-C11orf52, HSPB3, HSPB6, HSPB7, HSPB8, HSPB8-AS1,
HSPB9, HSPBAP1, HSPBP1, HSPD1, HSPD1P12, HSPD1P14, HSPD1P7, HSPD1P8, HSPE1, HSPE1-MOB4, HSPE1P1, HSPE1P22, HSPE1P26, HSPE1P28, HSPG2, HSPH1, HTATIP2, HTATSF1, HTD2, HTN1, HTN3, HTR1A, HTR1B, HTR1E, HTR2A,
HTR2B, HTR2C, HTR3A, HTR3C, HTR3D, HTR3E, HTR3E-AS1, HTR4, HTR5A, HTR5BP, HTR6, HTR7, HTR7P1, HTRA1, HTRA2, HTRA3, HTRA4, HTT, HTT-AS, HUNK, HUS1, HUS1B, HUWE1, HVCN1, HYAL1,
HYAL2, HYAL3, HYAL4, HYCC1, HYCC2, HYDIN, HYDINP1, HYI, HYI-AS1, HYKK, HYLS1, HYMAI, HYOU1, HYOU1-AS1, HYPK, IAH1, IAPP, IARS1, IARS2, IARS2P1, IBA57, IBA57-DT, IBTK, ICA1, ICA1L,
ICAM1, ICAM2, ICAM3, ICAM4, ICAM4-AS1, ICAM5, ICE1, ICE2, ICE2P2, ICMT, ICMT-DT, ID1, ID2, ID2-AS1, ID3, ID4, IDE, IDH1, IDH1-AS1, IDH2, IDH3A, IDH3B, IDH3G, IDI1, IDI2,
IDI2-AS1, IDNK, IDO1, IDO2, IDS, IDUA, IER2, IER3, IER3IP1, IER5, IER5L, IFFO1, IFFO2, IFI16, IFI27, IFI27L1, IFI27L2, IFI30, IFI35, IFI44, IFI44L, IFI6, IFIH1, IFIT1, IFIT1B,
IFIT2, IFIT3, IFIT5, IFITM1, IFITM10, IFITM2, IFITM3, IFITM3P2, IFITM4P, IFITM5, IFITM9P, IFNA11P, IFNA14, IFNA16, IFNA17, IFNA2, IFNA5, IFNA6, IFNAR1, IFNAR2, IFNAR2-IL10RB, IFNB1, IFNG, IFNG-AS1, IFNGR1,
IFNGR2, IFNL1, IFNL2, IFNL3, IFNL4, IFNL4P1, IFNLR1, IFNW1, IFNWP18, IFNWP19, IFRD1, IFRD2, IFT122, IFT140, IFT172, IFT20, IFT22, IFT25, IFT27, IFT38, IFT43, IFT46, IFT52, IFT54, IFT56,
IFT57, IFT70A, IFT70B, IFT74, IFT74-AS1, IFT80, IFT81, IFT88, IFTAP, IGBP1, IGBP1C, IGBP1P3, IGBP1P5, IGDCC3, IGDCC4, IGF1, IGF1R, IGF2, IGF2-AS, IGF2BP1, IGF2BP2, IGF2BP2-AS1, IGF2BP3, IGF2R, IGFALS,
IGFBP1, IGFBP2, IGFBP3, IGFBP4, IGFBP5, IGFBP6, IGFBP7, IGFBP7-AS1, IGFBPL1, IGFL2, IGFL2-AS1, IGFL3, IGFL4, IGFLR1, IGFN1, IGHA2, IGHD, IGHD1-1, IGHD1-14, IGHD1-7, IGHD2-15, IGHD3-16, IGHD4-11, IGHD4-17, IGHD4-23,
IGHD5-5, IGHD6-13, IGHD6-6, IGHD7-27, IGHE, IGHEP2, IGHG1, IGHG2, IGHG3, IGHJ1, IGHJ1P, IGHJ2, IGHJ2P, IGHJ3, IGHJ3P, IGHJ6, IGHM, IGHMBP2, IGHV1-12, IGHV1-14, IGHV1-18, IGHV1-2, IGHV1-24, IGHV1-3, IGHV1-45,
IGHV1-46, IGHV1-67, IGHV1-69-2, IGHV1-69D, IGHV1OR15-9, IGHV1OR21-1, IGHV2-5, IGHV3-11, IGHV3-15, IGHV3-19, IGHV3-21, IGHV3-22, IGHV3-23, IGHV3-29, IGHV3-30, IGHV3-30-2, IGHV3-32, IGHV3-35, IGHV3-38, IGHV3-42, IGHV3-43, IGHV3-48, IGHV3-49, IGHV3-52, IGHV3-53,
IGHV3-54, IGHV3-57, IGHV3-60, IGHV3-62, IGHV3-63, IGHV3-64, IGHV3-65, IGHV3-66, IGHV3-69-1, IGHV3-7, IGHV3-71, IGHV3-72, IGHV3-73, IGHV3-75, IGHV3-76, IGHV4-28, IGHV4-30-2, IGHV4-34, IGHV4-39, IGHV4-4, IGHV4-55, IGHV5-51, IGHV5-78, IGHV6-1, IGHV7-27,
IGHV7-34-1, IGHV7-4-1, IGHV7-56, IGHV7-81, IGHV8-51-1, IGHVII-15-1, IGHVII-22-1, IGHVII-28-1, IGHVII-30-1, IGHVII-30-21, IGHVII-33-1, IGHVII-49-1, IGHVII-51-2, IGHVII-53-1, IGHVII-60-1, IGHVII-62-1, IGHVII-78-1, IGHVIII-13-1, IGHVIII-2-1, IGHVIII-25-1, IGHVIII-26-1, IGHVIII-38-1, IGHVIII-47-1, IGHVIII-5-1, IGHVIII-5-2,
IGHVIII-67-2, IGHVIII-67-3, IGHVIII-67-4, IGHVIII-76-1, IGHVIII-82, IGIP, IGKC, IGKJ4, IGKJ5, IGKV1-12, IGKV1-13, IGKV1-17, IGKV1-33, IGKV1-6, IGKV1D-37, IGKV1D-43, IGKV2-18, IGKV2-30, IGKV2-36, IGKV2-4, IGKV2D-18, IGKV2D-40, IGKV3-11, IGKV3-20, IGKV3-7,
IGKV3D-11, IGKV3D-20, IGKV3D-7, IGKV3OR22-2, IGKV6-21, IGKV6D-21, IGKV6D-41, IGLC1, IGLC2, IGLC4, IGLC5, IGLC6, IGLC7, IGLCOR22-2, IGLJ4, IGLJ5, IGLJ7, IGLJCOR18, IGLL1, IGLL3P, IGLL5, IGLV1-36, IGLV1-40, IGLV1-41, IGLV1-44,
IGLV1-47, IGLV1-51, IGLV10-54, IGLV11-55, IGLV2-11, IGLV2-14, IGLV2-18, IGLV2-23, IGLV2-28, IGLV2-33, IGLV2-8, IGLV3-10, IGLV3-12, IGLV3-15, IGLV3-16, IGLV3-17, IGLV3-19, IGLV3-21, IGLV3-22, IGLV3-25, IGLV3-27, IGLV3-32, IGLV3-6, IGLV3-7, IGLV3-9,
IGLV4-3, IGLV4-60, IGLV4-69, IGLV5-37, IGLV5-45, IGLV6-57, IGLV7-43, IGLV7-46, IGLV8-61, IGLV9-49, IGLVI-42, IGLVI-63, IGLVI-68, IGLVI-70, IGLVIV-53, IGLVIV-65, IGLVV-58, IGLVV-66, IGLVVII-41-1, IGSF1, IGSF10, IGSF11, IGSF11-AS1, IGSF21, IGSF22,
IGSF23, IGSF3, IGSF3P1, IGSF6, IGSF8, IGSF9, IGSF9B, IHH, IHO1, IK, IKBIP, IKBKB, IKBKB-DT, IKBKE, IKBKG, IKBKGP1, IKZF1, IKZF2, IKZF3, IKZF4, IKZF5, IL10, IL10RA, IL10RB, IL11,
IL11RA, IL12A, IL12A-AS1, IL12B, IL12RB1, IL12RB2, IL13, IL13RA1, IL13RA2, IL15, IL15RA, IL16, IL17A, IL17B, IL17C, IL17D, IL17F, IL17RA, IL17RB, IL17RC, IL17RD, IL17RE, IL17REL, IL18, IL18BP,
IL18R1, IL18RAP, IL19, IL1A, IL1B, IL1R1, IL1R1-AS1, IL1R2, IL1RAP, IL1RAPL1, IL1RAPL2, IL1RN, IL20, IL20RA, IL20RB, IL21R, IL22, IL22RA1, IL22RA2, IL23A, IL23R, IL24, IL25, IL26, IL27,
IL27RA, IL2RA, IL2RB, IL2RG, IL31, IL31RA, IL32, IL33, IL33R, IL34, IL36A, IL36B, IL36G, IL36R, IL36RN, IL37, IL38, IL3RA, IL4, IL40, IL4I1, IL4R, IL5, IL5RA, IL6,
IL6-AS1, IL6R, IL6R-AS1, IL6RP1, IL6ST, IL6ST-DT, IL7, IL7R, IL9R, IL9RP2, IL9RP4, ILDR1, ILDR2, ILF2, ILF3, ILF3-DT, ILK, ILKAP, ILRUN, ILRUN-AS1, IMMP1L, IMMP1LP3, IMMP2L, IMMT, IMMTP1,
IMP3, IMP4, IMPA1, IMPA2, IMPACT, IMPDH1, IMPDH1P10, IMPDH2, IMPG1, INA, INAFM1, INAFM2, INAVA, INCA1, INCENP, INE1, INF2, ING1, ING2, ING2-DT, ING3, ING4, ING5, INGX, INHA,
INHBA, INHBA-AS1, INHBB, INHBC, INHBE, INIP, INKA1, INKA2, INKA2-AS1, INMT, INMT-MINDY4, INO80, INO80B, INO80B-WBP1, INO80C, INO80D, INO80E, INPP1, INPP4A, INPP4B, INPP5A, INPP5B, INPP5D, INPP5E, INPP5F,
INPP5J, INPP5K, INPPL1, INS, INS-IGF2, INSC, INSIG1, INSIG1-DT, INSIG2, INSL3, INSL4, INSL6, INSM1, INSM2, INSR, INSRR, INSYN1, INSYN2A, INSYN2B, INTS1, INTS10, INTS11, INTS12, INTS13, INTS14,
INTS15, INTS2, INTS3, INTS4, INTS4P1, INTS5, INTS6, INTS6-AS1, INTS6L, INTS6L-AS1, INTS6P1, INTS7, INTS8, INTS9, INTU, INVS, IP6K1, IP6K2, IP6K3, IPCEF1, IPMK, IPO11, IPO13, IPO4, IPO5,
IPO7, IPO8, IPO8P1, IPO9, IPO9-AS1, IPPK, IQANK1, IQCA1-AS1, IQCB1, IQCC, IQCE, IQCF1, IQCF3, IQCF4P, IQCF5, IQCF6, IQCH, IQCH-AS1, IQCJ, IQCJ-SCHIP1, IQCK, IQCK-AS1, IQCM, IQCN, IQGAP1,
IQGAP2, IQGAP2-AS1, IQGAP3, IQSEC1, IQSEC2, IQSEC3, IQSEC3-AS3, IQSEC3P2, IQSEC3P3, IQUB, IRAG1, IRAG1-AS1, IRAG2, IRAK1, IRAK1BP1, IRAK2, IRAK3, IRAK4, IREB2, IRF1, IRF2, IRF2-DT, IRF2BP1, IRF2BP2, IRF2BPL,
IRF3, IRF4, IRF5, IRF6, IRF7, IRF8, IRF9, IRGC, IRGM, IRGQ, IRS1, IRS2, IRS4, IRX1, IRX2, IRX3, IRX4, IRX4-DT, IRX5, IRX6, ISCA1, ISCA2, ISCU, ISCUP1, ISG15
